# Van Maldergem syndrome 1

Organism: Danio rerio
Source: Alliance of Genome Resources disease annotations
Evidence codes: IEA electronic annotation

A Van Maldergem syndrome that has material basis in homozygous mutation in the DCHS1 gene on chromosome 11p15.

Associated genes (2):
- dchs1b (dachsous cadherin-related 1b): implicated via orthology, IEA based on DCHS1 (Hsa)
- dchs1a (dachsous cadherin-related 1a): implicated via orthology, IEA based on DCHS1 (Hsa)

Identifier: DOID:0080585
Synonyms: VMLDS1
Parent terms: is a Van Maldergem syndrome
